Organism: Mus musculus
Source: DoRothEA, low-confidence levels D and E
Confidence scale: A (highest, curated) to E (lowest, predicted from motifs or co-expression)

Confidence E, positive mode of regulation (254):
Adsl, Afdn, Aff4, Alg3, Amz1, Ankhd1, Ap2s1, Aprt, Armc6, Armcx4, Arpc4, Atg14, Atg2b, Atp5f1e, Atp9b, Aven, AW554918, Baz2a, Bean1, Begain, Bend5, Bola3, Brwd1, Brwd3, Ca14,
Capn7, Ccdc171, Ccdc57, Ccdc85c, Cct3, Cct5, Cd47, Cdhr5, Cdk2ap2, Cenpc1, Cep57, Cep95, Cfap91, Chac2, Chd6, Chic1, Cisd3, Cmya5, Cntn1, Cog1, Coq2, Cplane1, Cry2, Cryzl1, Ctsf,
Cyc1, Cyp4x1, Ddx24, Dennd5b, Dlg2, Dmac2, Dmc1, Dnah7a, Dnah7b, Dnah7c, Dnhd1, Dop1a, Dph3, Drc5, Dscaml1, Dzip1, Edc4, Eef2kmt, Efcab6, Efhc1, Entrep1, Epm2aip1, Erbb4, Evc, Fam228b,
Fbxl13, Fh1, Frrs1l, Fsip2, Fxyd7, Garnl3, Gatad2b, Gcc2, Gdi2, Gnb5, Gnl1, Gpatch2l, Gpld1, Gprasp1, Gprasp2, Gstm7, Gtf3a, Gtf3c6, Hace1, Hydin, Ica1l, Ids, Iqub, Jakmip3, Jmy,
Kiz, Kmt2a, Ky, Ldb1, Leng8, Lonrf3, Lrp2bp, Lrp6, Lrrc49, Lrriq1, Ltbp3, Luc7l2, Luc7l3, Lurap1, Mab21l3, Marchf6, Maskbp3, Mbd5, Mc1r, Mecp2, Mipol1, Mpp2, Mrnip, Mrpl15, Mrps15,
Mrps16, Msi2, Mtch2, Mtr, Myef2, Mylk3, Nbea, Ndufb3, Ndufs6, Nek5, Nexmif, Nf1, Nhp2, Nicn1, Nktr, Nop10, Nos2, Ostc, P4hb, Pcdhga5, Per2, Per3, Pfn1, Phb1, Phc3,
Phf1, Phf2, Phf8, Pigl, Plekha5, Plekhh2, Plod3, Pole4, Polr2l, Pou2f1, Pou6f1, Ppia, Ppil1, Ppp1ca, Prdm5, Prkaa2, Prpf40b, Prrt2, Psd2, Psip1, Psmc3, Psmd1, Psmd14, Radx, Rfx3,
Rictor, Rimklb, Rora, Rpp40, Rps6ka4, Rps6ka5, Rragb, Sae1, Scfd2, Sema4a, Sh3bgrl3, Sin3b, Slc13a3, Slc23a2, Slc25a27, Slc25a36, Slc27a4, Slc35a4, Slc3a1, Slc4a5, Slc61a1, Snf8, Snx11, Spag9, Srrm1,
Ssna1, Strc, Tbc1d32, Tex56, Timm10, Timm8b, Tmem130, Tmem250, Tnik, Tnks, Tnni3k, Tnrc6c, Trim33, Trmt11, Trpc1, Ttbk2, Ttc23l, Ttc32, Tub, Tubg1, Tut4, Txndc9, Ubr5, Ulk1, Upb1,
Usp11, Vamp4, Vdac1, Vipr2, Wdpcp, Wdr91, Wsb2, Xpc, Xrn1, Ythdc1, Zbtb20, Zbtb5, Zbtb8b, Zc3h11d, Zc3h12b, Zc3h6, Zcwpw2, Zfp160, Zfp292, Zfp445, Zfp451, Zfp516, Zfp78, Zfp791, Zkscan17,
Zkscan8, Zmat1, Zmym2, Zscan18

Transcription factor: Zkscan16 (zinc finger with KRAB and SCAN domains 16)
